Organism: Pseudomonas aeruginosa PAO1
Source: Gene Ontology annotations
Aspect: biological process
Evidence codes: IBA biological aspect of ancestor

Genes annotated directly (1):
- pyrD (dihydroorotate dehydrogenase): involved in, IBA

Further genes annotated to more specific terms (11):
- upp (uracil phosphoribosyltransferase)
- carA (carbamoyl phosphate synthase small subunit)
- pyrG (CTP synthetase)
- pyrH (uridylate kinase)
- ndk (nucleoside diphosphate kinase)
- pyrE (orotate phosphoribosyltransferase)
- pyrC (dihydroorotase)
- carB (carbamoyl phosphate synthase large subunit)
- pyrB (aspartate carbamoyltransferase)
- pyrF (orotidine 5'-phosphate decarboxylase)
- PA2268 (hypothetical protein)

GO term: pyrimidine ribonucleotide biosynthetic process
The chemical reactions and pathways resulting in the formation of a pyrimidine ribonucleotide, a compound consisting of nucleoside (a pyrimidine base linked to a ribose sugar) esterified with a phosphate group at either the 3' or 5'-hydroxyl group of the sugar.
Identifier: GO:0009220
Synonyms: pyrimidine ribonucleotide anabolism; pyrimidine ribonucleotide biosynthesis; pyrimidine ribonucleotide formation; pyrimidine ribonucleotide synthesis
Parent terms: is a pyrimidine nucleotide biosynthetic process; is a pyrimidine ribonucleotide metabolic process; is a ribonucleotide biosynthetic process
Child terms with annotated genes: UMP biosynthetic process (8); UDP biosynthetic process (1); UTP biosynthetic process (1); CTP biosynthetic process (4); pyrimidine ribonucleotide salvage (1)
